NKG2-A/B-activating NK receptor (NKG2A)
Therapeutic Target Database, clinical trial target

Gene: KLRC1
Synonyms: NKG2A/NKG2B type II integral membrane protein; NKG2A/Bactivating NK receptor; NK cell receptor A; KLRC1; CD159a; CD159 antigenlike family member A
Function: Plays a role as a receptor for the recognition of MHC class I HLA-E molecules by NK cells and some cytotoxic T-cells.

Drugs by highest clinical status
Phase 2: NN8765 (modulator)
Phase 1/2: Monalizumab (antagonist); BMS-986315
Preclinical: IM1240
